Organism: Danio rerio
Source: FishEnrichr library KEGG 2019
Set type: genes taking part in a curated pathway

Genes (9):
- bpnt1 (bisphosphate nucleotidase 1)
- bpnt2 (3'(2'), 5'-bisphosphate nucleotidase 2)
- ethe1 (ETHE1 persulfide dioxygenase)
- mpst (mercaptopyruvate sulfurtransferase)
- papss1 (3'-phosphoadenosine 5'-phosphosulfate synthase 1)
- papss2a (3'-phosphoadenosine 5'-phosphosulfate synthase 2a)
- papss2b (3'-phosphoadenosine 5'-phosphosulfate synthase 2b)
- sqor (sulfide quinone oxidoreductase)
- suox (sulfite oxidase)

Gene list: Sulfur metabolism
